Disease: Autosomal dominant polycystic kidney disease type 1 with tuberous sclerosis
Species: Homo sapiens
Database: Orphanet rare diseases and associated genes
Description: A rare contiguous gene syndrome involving a partial deletion of chromosome 16 and characterized by early-onset and severe polycystic kidney disease with various manifestations of tuberous sclerosis (multiple angiomyolipomas, lymphangioleiomyomatosis and periventricular calcifications of the central nervous system).
Identifier: ORPHA:88924
Parent terms: is a Partial deletion of the short arm of chromosome 16 syndrome; is a Genetic cystic renal disease; is a Renal ciliopathy; is a Rare disorder potentially indicated for kidney transplant

Associated genes (2):
- TSC2 (TSC complex subunit 2): role in the phenotype, PMID:15007723 PMID:22169896
- PKD1 (polycystin 1, transient receptor potential channel interacting): role in the phenotype, PMID:15007723 PMID:22169896
